19373655-Table2
Homo sapiens, Harmonizome dataset GeneSigDB Published Gene Signatures

Study: PMID:19373655
Link: http://genesigdb.org/genesigdb/signaturedetail.jsp?signatureId=19373655-Table2
Set type: PubMedID
Association: gene-PubMedID associations by PubMedID of publication reporting gene signature
Measurement: association by data aggregation

Genes (48):
AMPD3, BCL10, BCL6, CD4, CD7, CD72, CDK1, CDK2, CDK7, CYP51A1, DAPK1, DHCR7, DKC1, E2F1, EBNA1BP2, EIF5B, EXOSC5, FAF1, HLA-DOA, HLA-DQB1, IGKC, IL11, IL27RA, JAK1, LGALS1,
MADD, MAP3K3, MUM1, PDCD2, PIM1, POLR1C, PPP2R5D, PRKAG2, PSMA4, PTEN, RAPGEF5, RFC2, SECTM1, SKP2, SNRPB, SP140, STAT3, TNF, TP53, TRAF1, TRAF5, VCAM1, ZAP70
